# thc

Organism: Homo sapiens
Source: Harmonizome dataset GeneRIF Biological Term Annotations
Set type: biological term
Association: gene-biological term associations from literature-supported statements describing functions of genes
Measurement: association by literature curation

Genes (7):
CNR1, COMT, CYP2C9, ESR1, ESR2, NRG1, TNFRSF13B
